Organism: Mus musculus
Source: Gene Ontology annotations
Aspect: biological process
Evidence codes: IBA biological aspect of ancestor

Genes annotated directly (1):
- Ggh (gamma-glutamyl hydrolase): involved in, IBA

Further genes annotated to more specific terms (1):
Fpgs

GO term: tetrahydrofolylpolyglutamate metabolic process
The chemical reactions and pathways involving tetrahydrofolylpolyglutamate, a folate derivative comprising tetrahydrofolate attached to a chain of glutamate residues.
Identifier: GO:0046900
Synonyms: tetrahydrofolyl-[Glu](n) metabolic process; tetrahydrofolyl-[Glu](n) metabolism; tetrahydrofolylpolyglutamate metabolism
Parent terms: is a folic acid-containing compound metabolic process
Child terms with annotated genes: tetrahydrofolylpolyglutamate biosynthetic process (1)
